Organism: Homo sapiens
Source: ChEA3 tissue library, cervix
Content: genes co-expressed with the factor in samples of this tissue

Co-expressed genes (300):
TTPAL, HMGN2P3, NAP1L1P1, NSG1, TAF8, DSCAM, ZNF418, GPR4, CFAP251, ILKAP, SHANK2, GPR27, RP11-805F19.4, COX18, ZNF101, NOTO, GRAMD4P3, CCDC144NL, TMC1, RP11-153M7.3, COL28A1, DYNC2LI1, KNG1, PMCHL2, PRORY,
RAB36, LAMB4, SRP72P2, ATP12A, GNRHR2, RP11-74M13.4, HERC2P5, RP11-262D11.2, SNX18P12, TLR7, CRCP, UGT1A1, LGALS14, PDE1B, CRB3, AC068044.1, MBD5, DMGDH, FAM197Y2, SLC19A3, SUCLG2P4, ZNF432, PLA2G4D, AC126365.1, BDKRB1,
RAC1P4, RBMXP2, HNRNPA1P43, RP1-140J1.4, HERC2P8, BHMT, OR7E21P, PPIAP13, SNX18P14, SPTSSB, MYH13, MYH4, ZIC4, KRTAP5-4, AC145141.1, CH17-125A10.1, GFRAL, KRT8P24, RP11-417N10.5, MCHR2, HNRNPABP1, SCD5, UGT2A1, SLC39A5, CCDC60,
EPHA10, KRT18P51, RP11-648O15.1, NBEAP1, HAVCR1, GRB14, CTD-2349B8.1, LRRC37A5P, EXD1, KRT8P18, RP4-673D20.3, WFDC11, GLYATL2, P2RX2, KRTCAP3, RAMP3, NRROS, RASL10A, ZNF461, AC009237.8, AL354828.2, GDF5-AS1, BCAS4, RGS11, LRRC43,
GOLGA2P9, CLN8, VSIG1, ABCC13, AC004076.7, NOXO1, PCDHB16, AC138517.6, SUN3, SNX29P2, GFRA1, SKA2P1, FREM2, ZFP2, LRMDA, IQCN, AC098614.2, ZNF264, AIRIM, KANK3, CELP, EEF1A1P5, AC006486.9, GP2, TEKT3,
RP11-553P9.1, PPP1R14BP2, LLNLF-173C4.1, NRL, TTLL10, ZNF439, CYCSP35, IFT22, CRIPTO, C10orf67, GUSBP5, RP11-542C16.2, RP11-457M11.6, COL9A1, PPP1R13B, CATSPER2, RPS11P6, LRCH3, INSL3, SLC30A8, RP11-302B13.1, ILDR1, PCP4, POLN, RP11-756P10.3,
IDI2, ZNF83, FTH1P2, SSTR2, CIART, FAM180A, LRRTM4, RPL12P42, KCNH6, HNRNPA1L3, TUBA5P, FANCD2OS, CEP112, HTN1, HYLS1, SHH, OPA3, RELN, ZNF829, TMEM67, GABPB2, NLGN4Y, DNM1P46, HMGB1P39, C4orf36,
AC074019.2, OTUD6A, RP3-499B10.3, ZDHHC15, SEPTIN14, RP11-231P20.6, CLCN3P1, MAGEB10, RPSAP46, SLC13A3, BCAS3, TRIM69, AC027612.3, NPM1P27, CPAMD8, ZNF487, L2HGDH, EIF1AY, LMOD3, CALM2P2, ZNF492, SLC36A2, ZNF552, PPM1D, RP11-58E21.1,
NPAP1P2, RPL21P122, ZNF726, KRT8P11, AC092933.4, NIBAN3, AC000089.3, SV2B, TAPBPL, CLUL1, GREB1, C6orf141, SLFN12L, ZNF70, TMEM106B, CFAP299, QTRT2, LY6G5C, TBXA2R, BCAS1, BEST3, FUT2, ZNF17, MPP4, FSD1,
SMIM22, RP11-229P13.2, PTPN7, CCL16, CTB-50L17.14, FAM161A, AC104306.1, RSPH3, POU5F1B, AS3MT, ZNF875, DZANK1, ZNF677, TSPAN19, MYOG, C12orf60, DCC, GSDMC, PCSK2, TRIM61, GSG1, ZNF257, ZNF99, ZNF8, CHRNA3,
CNTNAP2, RNF223, CTC-429P9.4, RNF180, NEURL3, CTC-559E9.6, TFDP2, KCNA7, GPR143, SYT5, UBAP1L, POTEE, B3GALT1, C2, RP11-2I17.1, ZNF365, HNRNPA1P40, OLA1P2, TMEM86A, ZNF250, ZNF782, SVIP, METTL2B, MRO, CTB-134H23.3,
SEC14L6, SULT2B1, GFOD2, PANO1, FAABTP, TMC5, NUP42, SAR1B, WDR93, CA5A, CDC5L, GTPBP10, ZBTB8B, SLC14A1, CCDC24, CCDC27, MTND1P10, KCNG4, C1orf50, DTNA, PPM1K, RP4-701O16.5, PLEKHM1P1, ABCC9, SULT2A1

Transcription factor: ZNF440 (zinc finger protein 440)
